# abnormally localised myocyte

Organism: Xenopus laevis
Source: Xenbase phenotype annotations

An abnormally localised myocyte.

Genes whose perturbation gives this phenotype (2):
- myod1.S (myogenic differentiation 1 S homeolog): morpholino injection PMID:22954963
- myod1.L (myogenic differentiation 1 L homeolog): morpholino injection PMID:22954963

Identifier: XPO:0126668
Synonyms: abnormal position of myocyte
